Curated Gene Ontology annotations of one organism
Evidence codes: HDA high-throughput direct assay; IDA direct assay; IMP mutant phenotype

NAD+ biosynthetic process via the salvage pathway (biological process, GO:0034355)
- pncA (nicotinamidase): involved in, IDA PMID:18201201; involved in, IDA PMID:20879713

antibiotic metabolic process (biological process, GO:0016999)
- pncA: involved in, IDA PMID:18201201

fatty acid biosynthetic process (biological process, GO:0006633)
- htdY ((R)-specific enoyl-CoA hydratase): involved in, IMP PMID:19136596

negative regulation of DNA-templated transcription (biological process, GO:0045892)
- trcR (DNA-binding response regulator TrcR): involved in, IMP PMID:16352831

nicotinamide metabolic process (biological process, GO:0006769)
- pncA: involved in, IDA PMID:18201201

positive regulation of DNA-templated transcription (biological process, GO:0045893)
- trcR: involved in, IDA PMID:11914351

extracellular region (cellular component, GO:0005576)
- mce4D (MCE family protein 4D): located in, HDA PMID:21148733

plasma membrane (cellular component, GO:0005886)
- ceoB (Trk system potassium uptake protein TrkA): located in, HDA PMID:14532352
- htdY: located in, HDA PMID:14532352

(3R)-hydroxyacyl-[acyl-carrier-protein] dehydratase activity (molecular function, GO:0019171)
- htdY: enables, IMP PMID:19136596

3-hydroxyacyl-CoA dehydratase activity (molecular function, GO:0018812)
- htdY: enables, IDA PMID:17240207

DNA binding (molecular function, GO:0003677)
- trcR: enables, IDA PMID:11914351

hydrolase activity, acting on carbon-nitrogen (but not peptide) bonds, in linear amides (molecular function, GO:0016811)
- pncA: enables, IDA PMID:9784137; enables, IDA PMID:18201201; enables, IDA PMID:20879713

iron ion binding (molecular function, GO:0005506)
- pncA: enables, IDA PMID:18201201

manganese ion binding (molecular function, GO:0030145)
- pncA: enables, IDA PMID:18201201

nicotinamidase activity (molecular function, GO:0008936)
- pncA: enables, IDA PMID:9784137; enables, IDA PMID:18201201; enables, IDA PMID:20879713

Organism: Mycobacterium tuberculosis
